# H1f8 (H1.8 linker histone)

Organism: Mus musculus
Source: TransmiR v3, ChIP-seq

Level 1: binding at a predicted promoter (1):
mmu-mir-101c
